microRNA set: PMM1
Species: Homo sapiens
Database: miEAA, NPInter mature

microRNAs (15):
hsa-miR-1207-3p, hsa-miR-126-3p, hsa-miR-1292-5p, hsa-miR-148a-3p, hsa-miR-199a-5p, hsa-miR-199b-5p, hsa-miR-200b-3p, hsa-miR-200c-3p, hsa-miR-2116-3p, hsa-miR-2117, hsa-miR-214-3p, hsa-miR-425-5p, hsa-miR-429, hsa-miR-433-3p, hsa-miR-542-3p
